# Congenital myopathy with internal nuclei and atypical cores ORPHA:319160

Organism: Homo sapiens
Source: Enrichr library Orphanet Augmented 2021
Set type: genes associated with a disease
Resource: http://www.orphadata.org/

Genes (101):
- ENKD1 (enkurin domain containing 1)
- TAOK2 (TAO kinase 2)
- SCRIB (scribble planar cell polarity protein)
- WDR24 (WD repeat domain 24)
- ATAD3A (ATPase family AAA domain containing 3A)
- SLC9A3 (solute carrier family 9 member A3)
- MTA1 (metastasis associated 1)
- FBXW9 (F-box and WD repeat domain containing 9)
- KMT5C (lysine methyltransferase 5C)
- ZBTB12 (zinc finger and BTB domain containing 12)
- INPP5E (inositol polyphosphate-5-phosphatase E)
- RHPN1 (rhophilin Rho GTPase binding protein 1)
- TSSK6 (testis specific serine kinase 6)
- ZNF692 (zinc finger protein 692)
- HDAC10 (histone deacetylase 10)
- KLHL17 (kelch like family member 17)
- NACC1 (nucleus accumbens associated 1)
- LRWD1 (leucine rich repeats and WD repeat domain containing 1)
- PCNX3 (pecanex 3)
- ADM5 (adrenomedullin 5 (putative))
- EDC4 (enhancer of mRNA decapping 4)
- KLC2 (kinesin light chain 2)
- ZNF446 (zinc finger protein 446)
- SPPL2B (signal peptide peptidase like 2B)
- INO80E (INO80 complex subunit E)
- ATP13A1 (ATPase 13A1)
- GLI4 (GLI family zinc finger 4)
- ANAPC2 (anaphase promoting complex subunit 2)
- LRRC14 (leucine rich repeat containing 14)
- UPF1 (UPF1 RNA helicase and ATPase)
- LRRC56 (leucine rich repeat containing 56)
- FBXL6 (F-box and leucine rich repeat protein 6)
- KIFC2 (kinesin family member C2)
- CHTF18 (chromosome transmission fidelity factor 18)
- MAZ (MYC associated zinc finger protein)
- DNAAF8 (dynein axonemal assembly factor 8)
- ABHD16B (abhydrolase domain containing 16B)
- EME2 (essential meiotic structure-specific endonuclease subunit 2)
- ZNF598 (zinc finger protein 598, E3 ubiquitin ligase)
- XRCC3 (X-ray repair cross complementing 3)
- DNASE1L2 (deoxyribonuclease 1 like 2)
- MC1R (melanocortin 1 receptor)
- CPLANE2 (ciliogenesis and planar polarity effector complex subunit 2)
- ZMYND10 (zinc finger MYND-type containing 10)
- FBF1 (Fas binding factor 1)
- LRFN4 (leucine rich repeat and fibronectin type III domain containing 4)
- PKD1P1 (polycystin 1, transient receptor potential channel interacting pseudogene 1)
- CAPN15 (calpain 15)
- TRIM28 (tripartite motif containing 28)
- AJM1 (apical junction component 1 homolog)
- CCDC78 (coiled-coil domain containing 78)
- GAPDHS (glyceraldehyde-3-phosphate dehydrogenase, spermatogenic)
- ARFGAP1 (ARF GTPase activating protein 1)
- CFAP119 (cilia and flagella associated protein 119)
- CFAP157 (cilia and flagella associated protein 157)
- RHBDL1 (rhomboid like 1)
- HAGHL (hydroxyacylglutathione hydrolase like)
- REPIN1 (replication initiator 1)
- ARHGAP33 (Rho GTPase activating protein 33)
- WDR90 (WD repeat domain 90)
- RNF224 (ring finger protein 224)
- TEX22 (testis expressed 22)
- E4F1 (E4F transcription factor 1)
- CPSF1 (cleavage and polyadenylation specific factor 1)
- PPP1R16A (protein phosphatase 1 regulatory subunit 16A)
- TRAF7 (TNF receptor associated factor 7)
- CBX8 (chromobox 8)
- SPINDOC (spindlin interactor and repressor of chromatin binding)
- MYBBP1A (MYB binding protein 1a)
- ZNF653 (zinc finger protein 653)
- U2AF2 (U2 small nuclear RNA auxiliary factor 2)
- LMNTD2 (lamin tail domain containing 2)
- PIGQ (phosphatidylinositol glycan anchor biosynthesis class Q)
- FSCN2 (fascin actin-bundling protein 2, retinal)
- MSTO2P (misato family member 2, pseudogene)
- STK11IP (serine/threonine kinase 11 interacting protein)
- CEP131 (centrosomal protein 131)
- C1orf159 (chromosome 1 open reading frame 159)
- LRRC46 (leucine rich repeat containing 46)
- INTS1 (integrator complex subunit 1)
- TEKTIP1 (tektin bundle interacting protein 1)
- TELO2 (telomere maintenance 2)
- ASIC3 (acid sensing ion channel subunit 3)
- FBXL19 (F-box and leucine rich repeat protein 19)
- RECQL4 (RecQ like helicase 4)
- RAVER1 (ribonucleoprotein, PTB binding 1)
- PRR22 (proline rich 22)
- IFT140 (intraflagellar transport 140)
- BRAT1 (BRCA1 associated ATM activator 1)
- NEURL4 (neuralized E3 ubiquitin protein ligase 4)
- RHOT2 (ras homolog family member T2)
- NDOR1 (NADPH dependent diflavin oxidoreductase 1)
- PCSK4 (proprotein convertase subtilisin/kexin type 4)
- SNAPC4 (small nuclear RNA activating complex polypeptide 4)
- RABL6 (RAB, member RAS oncogene family like 6)
- TAF1C (TATA-box binding protein associated factor, RNA polymerase I subunit C)
- SLC34A3 (solute carrier family 34 member 3)
- LRRC45 (leucine rich repeat containing 45)
- AMH (anti-Mullerian hormone)
- TMEM190 (transmembrane protein 190)
- NPHP4 (nephrocystin 4)
